Disease: Restless Legs Syndrome
Species: Homo sapiens
Database: Comparative Toxicogenomics Database
Identifier: MESH:D012148

Marker or mechanism genes (5):
- BTBD9 (BTB domain containing 9): PMID 17637780
- MEIS1 (Meis homeobox 1): PMID 17637780, 28604731
- POMC (proopiomelanocortin): PMID 18464280
- PTPRD (protein tyrosine phosphatase receptor type D): PMID 18660810
- TF (transferrin): PMID 16930377
